cysteine-type peptidase activity
Pseudomonas aeruginosa PAO1, Gene Ontology annotations

Catalysis of the hydrolysis of peptide bonds in a polypeptide chain by a mechanism in which the sulfhydryl group of a cysteine residue at the active center acts as a nucleophile.

Identifier: GO:0008234
Parent terms: is a peptidase activity
Child terms with annotated genes: gamma-glutamyl-peptidase activity (2); cysteine-type exopeptidase activity (1)
Aspect: molecular function
Evidence codes: IEA electronic annotation; ISS sequence or structural similarity

Genes annotated directly (1):
- PA3756 (hypothetical protein): enables, ISS PMID:11555281

Genes annotated directly: enables, IEA (5):
- PA0639 (hypothetical protein)
- PA1198 (hypothetical protein)
- PA1199 (lipoprotein)
- PA3472 (hypothetical protein)
- PA4143 (toxin transporter)

Further genes annotated to more specific terms (3):
ggt, PA0361, PA4677
